ZNF878 (zinc finger protein 878)
Homo sapiens, ChEA3 tissue library, breast

Content: genes co-expressed with the factor in samples of this tissue

Co-expressed genes (300):
CTC-559E9.9, RP11-290L1.4, RBPMS2P1, UBXN7, RP11-812I20.2, POLR3KP1, AC019084.7, RP1-228P16.1, OR9H1, TRA2A, PITPNA, PLCXD2, AC011742.3, ZNF805, OR7E33P, AL358852.1, IFNA1, RP11-802O23.4, FBXO42, RP11-950K24.2, TNKS2, RP3-391O22.3, RP4-612C19.1, SLC12A6, TIMM8BP1,
ZNF143, RP11-365F18.6, RP11-79M21.3, PPM1M, RP5-1061H20.3, AC012314.19, RP11-326C3.16, RP11-402G3.5, NSUN3, CTD-2083E4.5, IL15RA, RP11-51L5.5, AK4P4, IL23R, FOXO3B, RPS3AP12, NRBF2P5, MFSD8, DDX43P2, FAM89A, FNDC7, CTD-2552B11.3, RP11-432B6.3, KCNK7, AOAH,
SAAL1, RP11-346C16.4, RP4-800G7.3, CH17-60O17.7, DEF8, ACRV1, HELQ, RP11-201O14.1, CTD-2022H16.3, HMGN1P10, EPOP, TRAV29DV5, RP11-383F6.1, RP4-633I8.3, STARD8, XKR6, AGRP, HNRNPA3P8, TRIM60P16, MTRF1LP1, NRM, RP11-1221G12.2, RP1-7G5.5, MGAT4EP, KRT17P5,
AC016831.3, RP11-705C15.2, RCL1, RP11-296L22.7, LHX8, JAML, SLC35B2, UPF1, RP11-325E14.5, SDHA, RPL30P5, EMC4, DDA1, B9D2, ZNF550, RORA, CFAP119, PHKG2, LOC102723475, KDELR1, PDRG1, USPL1, GNLY, DYDC1, SPAAR,
SLAMF9, AC109829.2, GNL3L, CTD-2666L21.2, RP11-567O18.1, RPS6P16, AC007229.3, CACNG6, CDC42P5, AMPD3, RPL30P15, DTHD1, AC007881.4, GTPBP8, AC016772.4, SPSB2, CTD-2012J19.1, RP5-862P8.3, DNAJB9, CFAP54, EIF2A, POU3F1, CRACDL, TRBV19, ZNF85,
ENPP7P8, HCG4P11, ABCG5, ARID5B, TMPRSS12, CYP2F1, CCNYL1, UBE2FP3, RP11-536L3.4, CTD-2528L19.3, WI2-1896O14.1, RP11-77K12.7, RP11-117N2.2, AC079807.3, DYNLT4, CLSPN, PRORSD1P, TUBGCP4, AP000654.5, AC067940.1, RRAGD, HSPA1B, OR13C9, RP11-317B17.3, PLXDC1,
TP53BP1, DBIL5P2, TENT5C, SDHAP3, CKBP1, AFG2B, HNRNPCP4, GOSR1, TRAV8-6, FBXW11, AC241585.1, ZNF468, UBE2D1, ZNF28, RPL31P52, RP11-506B6.7, RPS19P3, TAF1L, RPL7P19, RIOX1, IFNA2, FZD3, RP11-120J4.1, NDUFB4P11, RP11-278C7.2,
SKIC2, TGM5, FAF1, CYSLTR1, THEMIS, RP4-575N6.2, AC087499.5, RNF138P1, ZNF341, RP11-7F17.1, MT1M, RPS28P7, RP11-362F19.2, CHIAP2, AC004967.7, NPC1, CD8A, RP11-578F21.6, KTI12, SGMS1, RP11-597G23.1, PIGCP1, RP11-402J7.2, KLRC1, KBTBD3,
RBM38, RP11-395C3.1, LAYN, YTHDF2, PTPN4, TIGAR, ARL6IP1, RP11-4K3__A.3, RP11-95M15.2, TBC1D26, RP11-393B14.2, CTC-398G3.6, GALM, RP4-612B18.1, TBC1D22B, ZFR, CEP70, FTH1P1, DDX54, CCR6, RPL23AP68, CCDC91, FTLP6, DCAF5, XXBAC-BPG248L24.12,
RPL23AP64, NUP160, IGHV3-20, ERLIN1, RP3-426I6.2, ZNF184, TAS2R18P, SP4, ZNF625-ZNF20, CTC-432M15.3, MAEL, NLRP1, TMX4, MTND1P5, RP5-1041C10.3, DGCR8, PABIR1, NPM1P26, RP11-159F24.2, ZNF614, RBPJP5, EFCAB9, NBPF3, NBPF1, GHDC,
RAB28P5, ABHD6, RP11-475I24.1, HINFP, RAC1P2, YOD1, CBX4, ATP8B3, RP4-725K1.1, TOB2, NKIRAS1, CCT6P4, TP53BP2, CTB-1I21.2, MTUS2, STX10, KRT42P, ATP13A3, DNAJA2, NFYC, HMGN2P20, RGPD8, SUMO4, PTGER4, TEC,
KLRC4-KLRK1, TAF5, ZNF563, PPP1R8, SIRT1, PFKM, PUSL1, MRTO4, GSPT1, RP11-173A8.2, EXOSC9, CDC23, RPL23AP6, CNTF, CDKN2AIP, PPP1R3B, ZNF699, NSMAF, CCDC184, ZNF420, PRPS1P2, PMS2, BAP1, WDR47, ZNF443
